# protein import into peroxisome matrix

Organism: Bos taurus
Source: Gene Ontology annotations
Aspect: biological process
Evidence codes: IBA biological aspect of ancestor; IEA electronic annotation; ISS sequence or structural similarity

The import of proteins into the peroxisomal matrix. A peroxisome targeting signal (PTS) binds to a soluble receptor protein in the cytosol, and the resulting complex then binds to a receptor protein in the peroxisome membrane and is imported. The cargo protein is then released into the peroxisome matrix.

Genes annotated directly (3):
- PEX6 (peroxisomal biogenesis factor 6): involved in, IBA
- PEX26 (peroxisomal biogenesis factor 26): involved in, IBA; IEA
- PEX5 (peroxisomal biogenesis factor 5): involved in, ISS; IEA

Genes annotated directly: involved in, IEA (5):
LONP2, PEX2, PEX7, PEX10, PEX12

Further genes annotated to more specific terms (3):
A0AAF6YN83, PEX13, PEX14

Identifier: GO:0016558
Synonyms: peroxisome matrix protein import; protein transport to peroxisome matrix
Parent terms: is a peroxisomal membrane transport; is a protein transmembrane import into intracellular organelle; is a protein localization to peroxisome; is a establishment of protein localization to peroxisome
Child terms with annotated genes: protein import into peroxisome matrix, docking (4); protein import into peroxisome matrix, translocation (2); protein import into peroxisome matrix, receptor recycling (2); protein import into peroxisome matrix, substrate release (1)
